Organism: Homo sapiens
Source: Alliance of Genome Resources disease annotations
Evidence codes: IAGP association of genotype and phenotype; IEP expression pattern

Associated genes (5):
- HLA-DQB1 (major histocompatibility complex, class II, DQ beta 1): implicated, IAGP PMID:22308705
- HLA-DRB1 (major histocompatibility complex, class II, DR beta 1): implicated, IAGP PMID:22308705
- IL4 (interleukin 4): marker, IEP PMID:25726962
- TLR2 (toll like receptor 2): implicated, IAGP PMID:31437685 | marker, IEP PMID:21923667
- TLR4 (toll like receptor 4): marker, IEP PMID:21923667

Disease: cystic echinococcosis
An echinococcosis that is caused by the larvae of Echinococcus granulosus. Hepatic involvement can result in abdominal pain, a mass in the hepatic area, and biliary duct obstruction. Pulmonary involvement can produce chest pain, cough, and hemoptysis. Rupture of the cysts produce fever, urticaria, eosinophilia, and anaphylactic shock, as well as cyst dissemination. Brain, bone, heart can also be infected.
Identifier: DOID:1495
Synonyms: echinococcus granulosus; echinococcus granulosus infection; echinococcus granulosus infection of lung; echinococcus granulosus infection of thyroid; echinococcus granulosus infectious disease; echinococcus granulosus infectious disease of liver
Parent terms: is a bone disease; is a heart disease; is a echinococcosis; is a liver disease; is a lung disease; is a brain disease
